GAB2 (Homo sapiens): relations recorded in MSigDB transcription factor motif sets

GAB2 has its expression controlled by ATF3; ETS1; ETS2; ETV4; FOXA1; FOXM1; FOXO4; GABPA; GABPB2; HNF1A; IL10; JUN; LEF1; LMO2; MAF; MAFG; MEIS1; MYOD1; NF1; NFE2; NFE2L1; NR3C1; PAX5; POU1F1; POU2F1.
GAB2 has its expression controlled by REPIN1; SREBF1; SRF; SRY; TCF3; TCF4; TGIF1; UBP1.